Gene list: Recurrent Seizure
Species: Homo sapiens
Database: Harmonizome dataset DisGeNET Gene-Disease Associations
Link: https://www.disgenet.org/browser/0/1/0/C0748607
Set type: disease
Association: gene-disease associations curated from genetic association studies
Measurement: genetic association by data aggregation from genome-wide association and other genetic association studies

Genes (43):
- GABRG2 (gamma-aminobutyric acid type A receptor subunit gamma2)
- LEP (leptin)
- PIK3CB (phosphatidylinositol-4,5-bisphosphate 3-kinase catalytic subunit beta)
- PPARG (peroxisome proliferator activated receptor gamma)
- MYH9 (myosin heavy chain 9)
- JRK (Jrk helix-turn-helix protein)
- CCR2 (C-C motif chemokine receptor 2)
- DNM1L (dynamin 1L)
- SCN1A (sodium voltage-gated channel alpha subunit 1)
- IL1B (interleukin 1 beta)
- SLC1A1 (solute carrier family 1 member 1)
- GDNF (glial cell derived neurotrophic factor)
- SLC18A2 (solute carrier family 18 member A2)
- SCN5A (sodium voltage-gated channel alpha subunit 5)
- HSPA4 (heat shock protein family A (Hsp70) member 4)
- PIGW (phosphatidylinositol glycan anchor biosynthesis class W)
- PIK3CG (phosphatidylinositol-4,5-bisphosphate 3-kinase catalytic subunit gamma)
- PAEP (progestagen associated endometrial protein)
- ADK (adenosine kinase)
- SRF (serum response factor)
- INPP5K (inositol polyphosphate-5-phosphatase K)
- CASP3 (caspase 3)
- HTR6 (5-hydroxytryptamine receptor 6)
- KCNA1 (potassium voltage-gated channel subfamily A member 1)
- IL6 (interleukin 6)
- SMUG1 (single-strand-selective monofunctional uracil-DNA glycosylase 1)
- NFE2L2 (NFE2 like bZIP transcription factor 2)
- GABRA1 (gamma-aminobutyric acid type A receptor subunit alpha1)
- IRF6 (interferon regulatory factor 6)
- PIK3CA (phosphatidylinositol-4,5-bisphosphate 3-kinase catalytic subunit alpha)
- MFN2 (mitofusin 2)
- KCNH2 (potassium voltage-gated channel subfamily H member 2)
- ANXA1 (annexin A1)
- DNM1 (dynamin 1)
- PIK3CD (phosphatidylinositol-4,5-bisphosphate 3-kinase catalytic subunit delta)
- IL1RN (interleukin 1 receptor antagonist)
- KNG1 (kininogen 1)
- KCNQ1 (potassium voltage-gated channel subfamily Q member 1)
- SCN3A (sodium voltage-gated channel alpha subunit 3)
- LRFN4 (leucine rich repeat and fibronectin type III domain containing 4)
- NR3C1 (nuclear receptor subfamily 3 group C member 1)
- ALDH7A1 (aldehyde dehydrogenase 7 family member A1)
- PVALB (parvalbumin)
